# biotin transmembrane transporter activity

Organism: Aspergillus nidulans FGSC A4
Source: Gene Ontology annotations
Aspect: molecular function
Evidence codes: IBA biological aspect of ancestor

Enables the transfer of biotin from one side of a membrane to the other. Biotin is cis-tetrahydro-2-oxothieno(3,4-d)imidazoline-4-valeric acid; the (+) enantiomer is very widely distributed in cells and serves as a carrier in a number of enzymatic beta-carboxylation reactions.

Genes annotated directly (1):
- ANIA_04150 (putative MFS transporter): enables, IBA

Identifier: GO:0015225
Parent terms: is a monocarboxylic acid transmembrane transporter activity; is a vitamin transmembrane transporter activity; is a sulfur compound transmembrane transporter activity
